Disease: epidermolysis bullosa, junctional 7, with interstitial lung disease and nephrotic syndrome
Species: Homo sapiens
Database: GenCC gene-disease validity submissions
Identifier: MONDO:0013881

Genes (1):
- ITGA3 (integrin subunit alpha 3): strong (autosomal recessive, Ambry Genetics); definitive (autosomal recessive, ClinGen) PMID:8951069 PMID:9151677; strong (autosomal recessive, Genomics England PanelApp); strong (autosomal recessive, Labcorp Genetics (formerly Invitae)) PMID:9151677 PMID:22512483; 3 more
